Transcription factor: ZNF585A (zinc finger protein 585A)
Species: Homo sapiens
Database: ChEA3 tissue library, ovary
Content: genes co-expressed with the factor in samples of this tissue

Co-expressed genes (300):
SP7, PHOX2B, RP11-419C19.3, HSPD1P6, C16orf90, RPL7P42, RP11-477L16.2, PAICSP4, RP11-375N9.2, RPL23AP52, ATF4P1, ATF4P2, RPS12P28, HMGB4, AC107982.4, RNASE7, TULP1, UBE2L5, RP5-916O11.3, AC097721.1, RP11-325E14.2, ZMYND12, SDHCP2, ANP32BP3, KRT18P61,
RPL18AP16, RP11-178C3.6, ZNF579, PAX1, P2RY14, CTC-260E6.12, ADAM5, RP11-367E12.4, CAAP1, ATP5MC2P4, RP5-1166A24.1, VIT, HSFY1, VDAC1P2, THEM5, TMED10P1, ZNF492, RP11-603J24.7, RP11-281O15.2, SPATA46, SMPX, RP11-428O23.1, RP11-552F3.12, RP11-11M20.2, FXNP2,
RNF148, SERBP1P3, CPNE9, ANXA2P2, OR2D3, RP13-93L13.2, RP11-1275J23.3, ESYT3, SGF29, OR1AA1P, SRRM1P3, RPS3P7, RP11-805F19.4, CTD-2179L22.1, HPGDS, SIGLEC16, RP11-81B10.2, RP11-114H24.4, NFKBID, RP11-747H12.5, ZNF428, SENP2, RP11-403F21.4, CTD-2647E9.1, IGHV5-78,
FAM204BP, KIF9, ZNF883, PIK3IP1, RP5-1092L12.2, RP11-9E13.4, RPL6P25, RP11-235P11.1, CTD-2501B8.1, OR1J1, ST13P3, RP11-117N2.2, RP11-69M1.4, ZFP90, ALPK1, RP11-846F4.6, ACTL6B, C22orf46P, HNRNPRP1, IGHV3-42, TEN1-CDK3, UHRF2P1, RP11-159H10.1, GTF2IP1, PCDHB10,
RP11-12A20.10, CBX3P9, KRT8P33, PCDH12, RGR, RORB, SOCS5P4, RPS2P32, RAB42, ITGA10, SETBP1, AACS, RP11-460G11.2, OR51R1P, GPR63, RPS3AP35, C21orf58, SH3GL1P2, RP11-510I6.2, RP11-462D18.2, AP3S2, TRMT11, RPL29P33, CTD-2207O23.12, TMEM106A,
LL0XNC01-131B10.2, BCLAF1, PRRG4, CFAP107, RP11-142C4.5, UVRAG, RP13-130D24.1, BMI1, RP11-49I11.2, AP000687.1, CABP7, SMIM21, RP11-492I2.1, TSLIG3C, AC073135.8, CICP6, ABCB10P3, TFDP2, KRT8P32, FSTL4, GAB2, KRT18P24, INPP5K, NUP42, SHLD1,
GP1BB, FAM135B, RPL23AP30, RPL23AP82, GPR82, DCAF16, PCDH11Y, RP11-195E2.1, KCNMB2, AC110299.5, ARL10, LL0XNC01-116E7.1, SYT17, CTD-2014B16.1, CTLA4, RP3-337H4.6, NAPEPLD, RP11-29H23.5, CTB-102L5.4, PRSS35, SPDYA, OPRK1, CFAP70, ODAPH, UNC80,
ATL1, RP11-526D8.11, RP11-438J1.1, TIAL1, SULT1A1, CYP2T1P, UBOX5, RAP1BP1, IMMP1L, HAUS6P3, TRIM45, RPS3AP33, CTC-329H14.1, ADAMTS7P1, RP11-57B24.1, PRND, ING2, MYLKP1, ALDH1L2, MED15P9, KRT8P2, RP11-465B22.3, SYT6, NUDT9, AC016894.1,
MAML1, SLC15A1, PCBP3, GALM, MYH3, RP11-489M13.1, ZNF718, MS4A10, EMSY, RP11-430L17.1, PTGR2, RP11-571F15.2, PKP1, SPAAR, BTK, SQOR, VSIG10L, HMGB2P1, RUNX1T1, MT1A, TIPE3, DAQB-331I12.15, CTD-2270N23.1, RHCG, RSPH9,
GPATCH2L, IGHV3OR16-15, MSH6, RSL24D1P1, TCHH, RP11-471B18.1, RP11-166B2.1, NBPF2P, RP11-484L7.1, GM2A, NRBF2P5, SERPINA10, SPATA1, FAM90A20, SNX29P2, DAOA, SS18L2, CADM2, RP4-714D9.4, CLEC5A, GS1-114I9.3, SURF2, ZP3, CACNG5, ADGRF3,
CCDC39, TPTE2P6, IL12RB1, LPAL2, BAG4, COG5, ACSM1, LA16C-431H6.6, PRSS27, PGK2, RP11-154D6.2, RP11-781E19.1, PRDX3P1, SKOR2, PPIL3, ZNF239, PSG3, MTND6P4, PYROXD2, PKD2L2, HRH4, LURAP1, KRT18P38, NAT10, EPM2A,
RP3-382I10.3, CD96, FBXL18, RP4-539M6.19, XBP1, RP11-1396O13.2, SMIM20, ZNF571, CEP162, OFD1, CACNA1D, CSRNP2, KIF15, SLC25A28, CD40LG, C12orf43, KLHL9, EIF4A1P7, SH3PXD2A, ZNF273, HNRNPCP3, AC010150.1, TRIM21, KIAA0408, RP11-264F23.1
